Regulator (lncRNA or gene): PRDX1 (peroxiredoxin 1)
Species: Homo sapiens
Database: LncTarD

Positively regulated targets (1):
- LINC00460 (long independently transcribed non-coding RNA 460): Head and neck squamous cell carcinoma, transcriptional regulation, cell proliferation(+);cell migration(+);epithelial to mesenchymal transition(+); PMID 34821482
